Organism: Homo sapiens
Source: miEAA, GO Annotations mature

microRNAs (1):
- hsa-miR-181c-5p

microRNA set: negative regulation of synoviocyte proliferation (GO:1901646)
